challenge
Homo sapiens, Harmonizome dataset GeneRIF Biological Term Annotations

Set type: biological term
Association: gene-biological term associations from literature-supported statements describing functions of genes
Measurement: association by literature curation

Genes (134):
WNT5A, PDCD1, FLNA, PLAU, GC, IL5RA, NUCB2, RBP4, APOE, MIR98, DPP4, CD14, TNFRSF10B, TBX21, MIR192, SERPINE1, VWF, CISH, CXCL8, RACK1, TNFRSF10D, MAF, CFL1, ADIPOQ, IL17A,
LCN2, ALOX15, CRP, ACE2, RAC1, TNF, FXYD2, ORAI1, ENTPD1, USP15, CEACAM5, TNFRSF10A, IRS2, FHIT, MMP14, TP53, CYP27B1, MEFV, NQO2, BMPR1B, TNFRSF11B, PNPO, IL6, BRD2, INS,
LDHA, ICAM1, STIM1, NFKB1, GJB2, MBL2, LBP, ALOX12, ATP1A1, UTS2, AKT2, TNFAIP3, SLC6A4, MAPK14, MAPT, ELANE, BRD4, ACVR1, CYBA, TBP, TNFSF10, PGF, G6PD, HIF1A, POMC,
PTGS1, FASLG, TNFRSF25, GATA3, TERT, CAMP, CDC42, IGF1, MMP9, DRD4, CUBN, TLR4, IL4, MIR155, MB, BRAF, SRD5A1, LEPQTL1, LEPR, C3AR1, IL12B, CPB2, KRAS, PIM1, GSTP1,
TCF7L2, DEFA5, APP, IAPP, TAP1, H2AX, BMP7, HSPB1, NFAT5, DEFB103B, PLAUR, ITGB3, BDNF, FCGR3B, MRC1, IRAK1, LILRB1, IL9, SOD1, LIMS1, CD274, RETN, HLA-A, S100A7, NLRP3,
MYD88, IL13, IL10, IL1B, GCLC, ITGAV, PIK3CA, TLR2, SLC6A3
